Organism: Homo sapiens
Source: Harmonizome dataset TISSUES Text-mining Tissue Protein Expression Evidence Scores
Set type: tissue
Association: protein-tissue associations from automated text-mining of biomedical literature
Measurement: association by text-mining

Genes (74):
AVP, POMC, PDYN, CRH, OXT, SST, NPS, PRL, RESP18, NPY, TRH, TH, PENK, NPPA, CADPS, GAL, CPA6, UCN, GNRH1, CPB1, CCK, GHRH, PTDSS2, BDNF, SNTA1,
GALP, ADM, DTNB, YME1L1, TRHDE, QPCT, NPBWR1, ADAMTS2, GFAP, SCG2, NPW, FOS, PLVAP, DRD2, MANF, AVPR1A, PGLS, AQP4, ADCYAP1, TAC1, RNPEP, AQP9, NTF3, PCSK2, NPFF,
NPTX2, UCN3, DBH, GALR2, NPB, KLK8, NPPC, GALR1, PCSK6, ASPH, BTNL2, PRLH, PNMT, FURIN, GABBR1, CARTPT, DLD, NPR1, KLK11, GUCY2C, GAST, DDC, PAM, CASR

Set: neural lobe
The expanded distal portion of the neurohypophysis. (BRENDA Tissue and Enzyme Source Ontology, BTO_0001789)
